Organism: Homo sapiens
Source: CellMarker 2.0
Tissue: Brain
Condition: normal

Marker genes (4):
- ESR1 (estrogen receptor 1): experiment (PMID 33908609)
- GATA2 (GATA binding protein 2): experiment (PMID 33908609)
- LHB (luteinizing hormone subunit beta): experiment (PMID 33908609)
- NR5A1 (nuclear receptor subfamily 5 group A member 1): reported as SF-1; experiment (PMID 33908609)

Cell type: Gonadotroph cell, Brain
Papers: Single-cell transcriptome and genome analyses of pituitary neuroendocrine tumors. Neuro-oncology 2021 (PMID 33908609)
